NPR1
Saccharomyces cerevisiae, YeastEnrichr library PPI Hubs BioGRID 2018

Set type: interaction partners of the named gene

Genes (51):
- AIM10 (putative proline--tRNA ligase AIM10)
- ALF1 (Alf1p)
- ALY2 (Aly2p)
- BUL1 (ubiquitin-ubiquitin ligase BUL1)
- CCR4 (CCR4-NOT core exoribonuclease subunit CCR4)
- CDC48 (AAA family ATPase CDC48)
- CLC1 (clathrin light chain CLC1)
- CTF4 (chromatin-binding protein CTF4)
- DHH1 (DExD/H-box ATP-dependent RNA helicase DHH1)
- DPS1 (aspartate--tRNA ligase DPS1)
- DYN3 (dynein light intermediate chain)
- GAL83 (Gal83p)
- GCN2 (serine/threonine-protein kinase GCN2)
- GIS4 (Gis4p)
- HEK2 (Hek2p)
- HRR25 (serine/threonine protein kinase HRR25)
- ISW1 (chromatin-remodeling ATPase ISW1)
- KOG1 (ubiquitin-binding TORC1 subunit KOG1)
- LAM6 (Lam6p)
- LDB19 (Ldb19p)
- LST8 (TOR complex subunit LST8)
- MAK10 (Mak10p)
- MMS22 (Mms22p)
- MSI1 (Msi1p)
- NPR1 (serine/threonine protein kinase NPR1)
- ORM1 (sphingolipid homeostasis protein ORM1)
- ORM2 (sphingolipid homeostasis protein ORM2)
- PAR32 (Par32p)
- PIB2 (Pib2p)
- PRS1 (ribose phosphate diphosphokinase subunit PRS1)
- PUF2 (Puf2p)
- PUF3 (mRNA-binding protein PUF3)
- RHO5 (Rho family GTPase RHO5)
- RIB2 (bifunctional DRAP deaminase/tRNA pseudouridine synthase RIB2)
- RPN1 (proteasome regulatory particle base subunit RPN1)
- RPN11 (proteasome regulatory particle lid subunit RPN11)
- RSP5 (NEDD4 family E3 ubiquitin-protein ligase)
- SBP1 (Sbp1p)
- SEC7 (Arf family guanine nucleotide exchange factor SEC7)
- SNF1 (AMP-activated serine/threonine-protein kinase catalytic subunit SNF1)
- SNF4 (AMP-activated serine/threonine-protein kinase regulatory subunit SNF4)
- SPT2 (Spt2p)
- SSA1 (Hsp70 family ATPase SSA1)
- SSB2 (Hsp70 family ATPase SSB2)
- SSC1 (Hsp70 family ATPase SSC1)
- TCO89 (Tco89p)
- TOR1 (phosphatidylinositol kinase-related protein kinase TOR1)
- TOR2 (phosphatidylinositol kinase-related protein kinase TOR2)
- YAR1 (Yar1p)
- YLR257W (uncharacterized protein)
- YPL077C (uncharacterized protein)
